# perfluorooctanoic acid

Organism: Homo sapiens
Source: Harmonizome dataset CTD Gene-Chemical Interactions
Set type: chemical
Association: gene-chemical associations by manual literature curation
Measurement: association by literature curation

A fluoroalkanoic acid that is perfluorinated octanoic acid. (Chemical Entities of Biological Interest Ontology, CHEBI_35549)

Genes (118):
HSD17B1 PPARD APOB HELLS TPT1 HSD11B1 CXCL8 RAD23B DBI PPARG HNRNPK GSPT1 GAPDH STAR ABCB1 HGF ESD NPEPPS FSCN1 ACY1 FBXW7 OTC XDH HMGCR PDIA3
CASP1 EGFR PPARGC1A CCND1 SLC22A11 PLIN2 GSR ECH1 RXRA EHHADH ASS1 PSMD2 EEF2 HSD17B3 COX4I1 SLC22A12 TNF SLC22A8 APOA1 STOML2 EPHX2 GAP43 PPARA PCNA STIP1
ESR1 CDH1 AREG MMP9 ZNF658B ABCC4 UGDH MMP2 ACP1 ATP5F1B OLIG3 G3BP1 HSPA4 CYP17A1 CDV3 CKAP4 INSIG2 IGF1 IL4 MT-CO2 TFRC SYP THRA HNF4A RIF1
RELA ACOX1 PTGS2 HNF1A ADI1 CTNNB1 IL6 CPS1 CYP4A11 ALB CYP19A1 VEGFA SULT1A1 ACTB STRAP ABCG2 ACADM NDRG1 PSMC3 ACADVL VPS29 SCAP APOE MAPK1 INSIG1
TEK SLC22A7 ABCC1 NANS CYP11A1 ALDH7A1 MAPT SREBF2 GET3 SREBF1 NFKBIA MAPK3 IL10 SLC22A6 PEBP1 CAT GMPS HSD3B1

Link: http://ctdbase.org/detail.go?type=chem&acc=C023036
